otitis media
Drosophila melanogaster, Alliance of Genome Resources disease annotations

A otitis which involves inflammation of the middle ear.

Identifier: DOID:10754
Synonyms: A2ML1-RELATED CONDITION; COME/ROM; Middle Ear Inflammation; OMS
Parent terms: is a middle ear disease; is a Otitis
Child terms with annotated genes: mastoiditis (5); suppurative otitis media (3)
Evidence codes: IEA electronic annotation

Associated genes (46):
- Tsf2 (Transferrin 2): implicated via orthology, IEA based on LTF (Hsa)
- org-1 (optomotor-blind-related-gene-1): implicated via orthology, IEA based on Tbx1 (Mmu)
- conv (convoluted): implicated via orthology, IEA based on TLR7 (Hsa)
- Nos (Nitric oxide synthase): marker via orthology, IEA based on Nos2 (Rno)
- FBXO11 (F-box protein 11): implicated via orthology, IEA based on Fbxo11 (Mmu)
- Dif (Dorsal-related immunity factor): marker via orthology, IEA based on RELA (Hsa)
- vis (vismay): implicated via orthology, IEA based on Tgif1 (Mmu)
- Tehao (tehao): implicated via orthology, IEA based on TLR2 (Hsa) | marker via orthology, IEA based on TLR2 (Hsa), TLR4 (Hsa)
- Nep4 (Neprilysin 4): implicated via orthology, IEA based on Phex (Mmu)
- ppk22 (pickpocket 22): marker via orthology, IEA based on Scnn1g (Rno)
- ppk (pickpocket): marker via orthology, IEA based on Scnn1b (Rno)
- ppk8 (pickpocket 8): marker via orthology, IEA based on Scnn1b (Rno)
- Tl (Toll): implicated via orthology, IEA based on TLR2 (Hsa) | marker via orthology, IEA based on TLR2 (Hsa), TLR4 (Hsa)
- E2f2 (E2F transcription factor 2): implicated via orthology, IEA based on E2f4 (Mmu)
- Naglu (N-acetyl-alpha-glucosaminidase): implicated via orthology, IEA based on Naglu (Mmu)
- CG11807 (uncharacterized protein): implicated via orthology, IEA based on Nisch (Mmu)
- CtsL1 (Cathepsin L1): marker via orthology, IEA based on Ctsl (Rno)
- Toll-9 (Toll-9): marker via orthology, IEA based on TLR2 (Hsa)
- ham (hamlet): implicated via orthology, IEA based on Mecom (Mmu)
- Idua (alpha-L-iduronidase): implicated via orthology, IEA based on Idua (Mmu)
- CtsL4 (Cathepsin L4): marker via orthology, IEA based on Ctsl (Rno)
- Dhc1 (Dynein heavy chain 1): implicated via orthology, IEA based on Dnah5 (Mmu)
- CatB (Catalase B): marker via orthology, IEA based on Cat (Rno)
- Cby (Chibby): implicated via orthology, IEA based on Cby1 (Mmu)
- achi (achintya): implicated via orthology, IEA based on Tgif1 (Mmu)
- Hml (Hemolectin): marker via orthology, IEA based on MUC5AC (Hsa), MUC5B (Hsa), Muc5ac (Rno)
- Mer (Merlin): implicated via orthology, IEA based on Nf2 (Mmu)
- kl-3 (male fertility factor kl3): implicated via orthology, IEA based on Dnah5 (Mmu)
- ppk28 (pickpocket 28): marker via orthology, IEA based on Scnn1b (Rno)
- RpL38 (Ribosomal protein L38): implicated via orthology, IEA based on Rpl38 (Mmu)
- Nach (nach): marker via orthology, IEA based on Scnn1b (Rno)
- Mcr (Macroglobulin complement-related): implicated via orthology, IEA based on A2ML1 (Hsa)
- eya (eyes absent): implicated via orthology, IEA based on Eya4 (Mmu)
- btl (breathless): implicated via orthology, IEA based on Fgfr1 (Mmu)
- Cat (Catalase): marker via orthology, IEA based on Cat (Rno)
- LamC (Lamin C): implicated via orthology, IEA based on Lmna (Mmu)
- CtsB (Cathepsin B): marker via orthology, IEA based on Ctsb (Rno)
- ppk12 (pickpocket 12): marker via orthology, IEA based on Scnn1b (Rno)
- ppk16 (pickpocket 16): marker via orthology, IEA based on Scnn1b (Rno)
- salr (spalt-related): implicated via orthology, IEA based on Sall4 (Mmu)
- p53 (p53): implicated via orthology, IEA based on Trp73 (Mmu)
- Pvr (PDGF- and VEGF-receptor related): marker via orthology, IEA based on Flt1 (Rno), Kdr (Rno)
- salm (spalt major): implicated via orthology, IEA based on Sall4 (Mmu)
- Lam (Lamin): implicated via orthology, IEA based on Lmna (Mmu)
- htl (heartless): implicated via orthology, IEA based on Fgfr1 (Mmu)
- dl (dorsal): marker via orthology, IEA based on RELA (Hsa)
